Organism: Homo sapiens
Source: MSigDB 2026.2.Hs, GO biological process

Members (17):
- PODXL (podocalyxin like)
- NPHS2 (NPHS2 stomatin family member, podocin)
- CD24 (CD24 molecule)
- WT1 (WT1 transcription factor)
- NOTCH2 (notch receptor 2)
- PROM1 (prominin 1)
- EDN1 (endothelin 1)
- FOXJ1 (forkhead box J1)
- NPHS1 (NPHS1 adhesion molecule, nephrin)
- JAG1 (jagged canonical Notch ligand 1)
- KLF15 (KLF transcription factor 15)
- IQGAP1 (IQ motif containing GTPase activating protein 1)
- MAGI2 (membrane associated guanylate kinase, WW and PDZ domain containing 2)
- EDNRA (endothelin receptor type A)
- PTPRO (protein tyrosine phosphatase receptor type O)
- BASP1 (brain abundant membrane attached signal protein 1)
- MYO1E (myosin IE)

Gene set: GOBP_GLOMERULAR_EPITHELIAL_CELL_DIFFERENTIATION
glomerular epithelial cell differentiation
Exact source: GO:0072311
